Relations of Homo sapiens PRKCSH in MSigDB transcription factor motif sets, through Pathway Commons

PRKCSH has its expression controlled by E2F1; ESRRA; GABPA; GABPB1; GABPB2; HNF4A; MIF; NR1H4; PCBP1; PITX2; RFX1; TCF3; TFDP1; YY1; ZIC2.